# pigment cell differentiation (GO:0050931)

Organism: Mus musculus
Source: miEAA, GO Annotations indirect mature

microRNAs (4):
- mmu-miR-490-3p
- mmu-miR-5114
- mmu-miR-694
- mmu-miR-875-3p
